Set: Sorafenib
Species: Homo sapiens
Database: Harmonizome dataset HMDB Metabolites of Enzymes
Link: http://www.hmdb.ca/metabolites/HMDB14542
Set type: metabolite
Association: protein-metabolite associations by manual literature curation
Measurement: association by literature curation

Genes (21):
- BRAF (B-Raf proto-oncogene, serine/threonine kinase)
- CYP2B6 (cytochrome P450 family 2 subfamily B member 6)
- ABCC2 (ATP binding cassette subfamily C member 2)
- FLT3 (fms related receptor tyrosine kinase 3)
- FLT4 (fms related receptor tyrosine kinase 4)
- ABCB1 (ATP binding cassette subfamily B member 1)
- CYP2C8 (cytochrome P450 family 2 subfamily C member 8)
- CYP3A5 (cytochrome P450 family 3 subfamily A member 5)
- UGT1A9 (UDP glucuronosyltransferase family 1 member A9)
- ABCC4 (ATP binding cassette subfamily C member 4 (PEL blood group))
- CYP1A2 (cytochrome P450 family 1 subfamily A member 2)
- CYP3A4 (cytochrome P450 family 3 subfamily A member 4)
- RAF1 (Raf-1 proto-oncogene, serine/threonine kinase)
- CYP2D6 (cytochrome P450 family 2 subfamily D member 6 (gene/pseudogene))
- ABCG2 (ATP binding cassette subfamily G member 2 (JR blood group))
- CYP3A7 (cytochrome P450 family 3 subfamily A member 7)
- KIT (KIT proto-oncogene, receptor tyrosine kinase)
- CYP2C19 (cytochrome P450 family 2 subfamily C member 19)
- CYP2C9 (cytochrome P450 family 2 subfamily C member 9)
- PDGFRB (platelet derived growth factor receptor beta)
- KDR (kinase insert domain receptor)
